# SKF 83565 hydrobromide

Organism: Homo sapiens
Source: Probes & Drugs

Targets (6):
- FTL (ferritin light chain): biochemical pActivity 4.8
- KDM4E (lysine demethylase 4E): biochemical pActivity 4.85
- LMNA (lamin A/C): biochemical pActivity 4.95
- MAPK1 (mitogen-activated protein kinase 1): biochemical pActivity 4.4
- MAPT (microtubule associated protein tau): biochemical pActivity 4.6
- PMP22 (peripheral myelin protein 22): biochemical pActivity 4.32
